Organism: Homo sapiens
Source: miEAA, miRPathDB GO Cellular component mature

microRNAs (56):
hsa-miR-1-3p, hsa-miR-100-5p, hsa-miR-10a-5p, hsa-miR-124-3p, hsa-miR-125b-5p, hsa-miR-1260b, hsa-miR-1296-5p, hsa-miR-133b, hsa-miR-149-5p, hsa-miR-155-5p, hsa-miR-15a-5p, hsa-miR-15b-5p, hsa-miR-16-5p, hsa-miR-17-3p, hsa-miR-186-5p, hsa-miR-18a-3p, hsa-miR-193b-3p, hsa-miR-195-5p, hsa-miR-214-3p, hsa-miR-218-5p, hsa-miR-22-3p, hsa-miR-222-3p, hsa-miR-23b-3p, hsa-miR-30a-5p, hsa-miR-30c-5p,
hsa-miR-3126-5p, hsa-miR-3200-3p, hsa-miR-324-3p, hsa-miR-324-5p, hsa-miR-331-3p, hsa-miR-34a-5p, hsa-miR-3659, hsa-miR-3663-3p, hsa-miR-378a-3p, hsa-miR-423-3p, hsa-miR-4468, hsa-miR-451a, hsa-miR-4525, hsa-miR-4697-3p, hsa-miR-4787-5p, hsa-miR-484, hsa-miR-493-3p, hsa-miR-497-5p, hsa-miR-5010-5p, hsa-miR-615-3p, hsa-miR-6781-5p, hsa-miR-6805-5p, hsa-miR-6822-3p, hsa-miR-6847-5p, hsa-miR-6875-5p,
hsa-miR-744-5p, hsa-miR-760, hsa-miR-877-3p, hsa-miR-9-5p, hsa-miR-92a-3p, hsa-miR-935

microRNA set: extracellular vesicle
